Gene set: CEP70
Species: Homo sapiens
Database: Harmonizome dataset Pathway Commons Protein-Protein Interactions
Description: centrosomal protein 70kDa.  (NCBI Entrez Gene Database, 80321)
Link: http://www.ncbi.nlm.nih.gov/gene/80321
Set type: interacting protein
Association: protein-protein associations from low-throughput or high-throughput protein-protein interaction data
Measurement: association by data aggregation

Genes (48):
- ENKD1 (enkurin domain containing 1)
- MEST (mesoderm specific transcript)
- MCM10 (minichromosome maintenance 10 replication initiation factor)
- PAM16 (presequence translocase associated motor 16)
- SERPINH1 (serpin family H member 1)
- ZNF557 (zinc finger protein 557)
- CDK11B (cyclin dependent kinase 11B)
- ATXN7 (ataxin 7)
- COIL (coilin)
- ZBTB8B (zinc finger and BTB domain containing 8B)
- ZNF136 (zinc finger protein 136)
- UTP14A (UTP14A small subunit processome component)
- ELOA2 (elongin A2)
- KDM1A (lysine demethylase 1A)
- TUBA3C (tubulin alpha 3c)
- SUV39H2 (SUV39H2 histone lysine methyltransferase)
- PLA2G2A (phospholipase A2 group IIA)
- PPFIA1 (PPFI scaffold protein A1)
- DNAJB11 (DnaJ heat shock protein family (Hsp40) member B11)
- ZNF408 (zinc finger protein 408)
- HNRNPU (heterogeneous nuclear ribonucleoprotein U)
- ZBTB16 (zinc finger and BTB domain containing 16)
- UBC (ubiquitin C)
- C1orf35 (chromosome 1 open reading frame 35)
- AJUBA (ajuba LIM protein)
- KANSL1 (KAT8 regulatory NSL complex subunit 1)
- CDC73 (cell division cycle 73)
- NKAP (NFKB activating protein)
- STMN2 (stathmin 2)
- ZNF426 (zinc finger protein 426)
- NRIP1 (nuclear receptor interacting protein 1)
- SRGN (serglycin)
- ZNF607 (zinc finger protein 607)
- TAF1D (TATA-box binding protein associated factor, RNA polymerase I subunit D)
- SIRAL1 (SIR2 antiphage like 1)
- HSPA5 (heat shock protein family A (Hsp70) member 5)
- IQCE (IQ motif containing E)
- TRIM29 (tripartite motif containing 29)
- C7orf25 (chromosome 7 open reading frame 25)
- C8orf33 (chromosome 8 open reading frame 33)
- CCDC85B (coiled-coil domain containing 85B)
- MRPL44 (mitochondrial ribosomal protein L44)
- DAZAP2 (DAZ associated protein 2)
- AURKA (aurora kinase A)
- RCOR3 (REST corepressor 3)
- KAT7 (lysine acetyltransferase 7)
- CDK11A (cyclin dependent kinase 11A)
- ZBTB8A (zinc finger and BTB domain containing 8A)
